Gene set: TFAP2C human tf ARCHS4 coexpression
Species: Homo sapiens
Database: Enrichr library ARCHS4 TFs Coexp
Set type: genes whose expression correlates most with the named gene across public RNA-seq samples
Resource: http://amp.pharm.mssm.edu/archs4

Genes (299):
AADACL2, ABCA12, AC005077.8, ADNP, ALDH3B2, ANXA8L1, ANXA9, AP1M2, APPBP2, AQP3, ARHGAP8, ARHGEF35, ASAP2, ASTN2, ATP6V0A4, ATP6V1B1, ATP6V1C2, ATP8A2P1, B4GALT1, BARX2, BCAS3, BCL10, BFSP1, BMP7, BNIPL,
BPIFC, BRIP1, BTC, C11orf52, C1orf56, C5orf46, C6orf132, CA13, CACNG4, CAPNS2, CARD18, CASC3, CASP14, CCDC152, CD109, CD9, CDH1, CDS1, CERS3, CISD3, CLCA2, CLDN4, CLDN8, CLEC2A, CLEC3A,
CLIP4, CNTNAP3B, COX6C, CPEB2, CRABP2, CSTA, CTC-250P20.2, CTD-2311M21.2, CTNNBIP1, CTTN, CYB561, DAP3, DCPH1, DEDD, DLG5, DLX3, DNAJC15, DNMT3L, DPPA3, DPPA3P2, DSC3, DSG1, DSP, DSTN, DUSP10,
EFNA1, ELF5, ELOBP4, EMP2, ENDOU, EPN3, EPPK1, ERBB2, ERBB3, ERMP1, ERVFRD-1, ESRP1, ESRP2, EXPH5, EZR, FAM110C, FAM25G, FMR1, FOXA1, FRS2, FZD6, GABRP, GALNT6, GAN, GAS1,
GATA3, GCM1, GDF3, GGCT, GID8, GINS3, GJA1, GLI3, GLTP, GPRC5A, GRB7, GREB1, GRHL1, GRHL2, GSDMA, HAL, HORMAD1, HOXC11, HOXC13, HSPB1, IGSF3, INHBB, IQANK1, IRX5, JUP,
KHDC1L, KIAA1217, KLF5, KLK8, KLRG2, KPLCE, KPRP, KRT18, KRT19, KRT77, KRT8, KRT80, KRT8P43, KRTCAP3, LCE1B, LCE1E, LCE2B, LCE6A, LIPK, LLGL2, LORICRIN, LRATD2, LRRC1, LY6G6C, LYPD3,
LYPD6B, MAL2, MGP, MIA, MIEN1, MLPH, MPP7, MPZL2, MREG, MRPL45, MRPS23, MSX2, MUCL1, MYBL2, MYO5C, NAALADL2, NCCRP1, NCOA3, NDUFB9, NF1, NHP2, NHSL1, NIPAL1, NLRP2, NMD3,
NUDT19, OAT, OVOL1, OVOL2, PARD6B, PCMTD1, PDCD4, PERP, PIK3C2G, PIP, PKP3, PLA2G4D, PLEKHA5, PLEKHF2, POU2F3, PPIC, PPP1R13L, PPP1R14C, PPP1R1B, PROM2, PRSS8, PSMB3, PSMB4, PSMD12, PSMD6,
PTPRK, RAB14, RAB25, RAB3D, RAD23B, RARG, RBBP8NL, REST, RHBDF1, RHOV, RORA, RP11-241F15.3, RP11-265D19.6, RP11-325P15.2, RP11-792A8.1, RPL23, RPS6KB1, S100A13, S100A16, SACK1B, SACK1C, SACK1H, SAPCD2, SAR1A, SASH1,
SAT1, SCGB2A1, SCGB2A2, SDC1, SDR16C5, SEMA3C, SERPINA12, SERPINB13, SERPINB5, SERTAD4, SGPL1, SHB, SIX4, SLC25A5, SLC39A11, SLC39A6, SOX15, SOX9, SP6, SPDEF, SPINK8, SPINT1, SPTSSA, SPTSSB, STARD10,
STK24, SULF2, SULT1E1, SULT2B1, SYCP2, SYCP3, SYT12, SYTL5, TACSTD2, TANC1, TBL1XR1, TCF7L2, TFAP2A, TFF1, TGIF1, TGM5, TINCR, TMEM139, TMEM45A, TMEM64, TMPRSS13, TPD52L1, TRA2A, TRIM37, TRPS1,
TSC22D2, TSPYL5, TUFT1, TYW2, UGCG, USP32, VANGL1, VGLL1, VTCN1, WDR43, WEE1, WFDC5, WWC1, XAGE2, XAGE3, XBP1, XG, YTHDF1, YWHAEP7, YWHAZ, ZBTB10, ZNF217, ZNF273, ZNF750
